Myocytes Smooth Muscle
Rattus norvegicus, miEAA, miRWalk Organs mature

microRNAs (6):
rno-miR-31a-5p, rno-miR-145-5p, rno-miR-221-3p, rno-miR-222-3p, rno-miR-21-5p, rno-miR-208a-3p
